Disease: androgen insensitivity syndrome
Species: Mus musculus
Database: Rat Genome Database disease ontology annotations
Description: A disorder of sexual development that is characterized by the inability of the cell to respond to androgens in individuals with a karyotype of 46,XY resulting in female physical traits but male genetic makeup.
Identifier: DOID:4674
Synonyms: AIS; androgen insensitivity syndromes; androgen receptor deficiency; Androgen Resistance Syndrome; androgen resistance syndromes; AR Deficiencies
Parent terms: is a X-linked monogenic disease; is a disorder of sexual development; is a syndrome; is a 46, XY Disorders of Sex Development
Child terms with annotated genes: complete androgen insensitivity syndrome (1); partial androgen insensitivity syndrome (1); Lubs Syndrome (1); Androgen Insensitivity Syndrome due to Coactivator Deficiency (2)
Evidence codes: IAGP association of genotype and phenotype; ISO sequence orthology

Genes annotated directly (4):
- Ar (androgen receptor): IAGP from MouseDO; ISO from OMIM; ISO from ClinVar PMID:10022458; 8 more
- Cdc45 (cell division cycle 45): ISO from ClinVar PMID:28492532
- Fkbp4 (FK506 binding protein 4): IAGP from MouseDO
- Kat7 (K(lysine) acetyltransferase 7): ISO PMID:23707616
